Curated gene-disease associations, DisGeNET
Organism: Homo sapiens

NIGHT BLINDNESS, CONGENITAL STATIONARY, AUTOSOMAL DOMINANT 2: PDE6B
NIGHT BLINDNESS, CONGENITAL STATIONARY, TYPE 1C: TRPM1
NIGHT BLINDNESS, CONGENITAL STATIONARY, TYPE 1D: SLC24A1
NIGHT BLINDNESS, CONGENITAL STATIONARY, TYPE 1E: GPR179
NIGHT BLINDNESS, CONGENITAL STATIONARY, TYPE 1F: LRIT3
NIGHT BLINDNESS, CONGENITAL STATIONARY, TYPE 1G: GNAT1
NIGHT BLINDNESS, CONGENITAL STATIONARY, TYPE 1H: GNB3
NK cell deficiency: GINS1
NONAKA MYOPATHY: GNE, SQSTM1
NONARTERITIC ANTERIOR ISCHEMIC OPTIC NEUROPATHY, SUSCEPTIBILITY TO: GP1BA
NONCOMPACTION OF LEFT VENTRICULAR MYOCARDIUM, FAMILIAL ISOLATED, AUTOSOMAL DOMINANT 1: DTNA
NOONAN SYNDROME 10: LZTR1
NOONAN SYNDROME 3: KRAS
NOONAN SYNDROME 7: BRAF
NOONAN SYNDROME 8: RIT1
NOONAN SYNDROME 9: SOS2
NOONAN SYNDROME-LIKE DISORDER WITH LOOSE ANAGEN HAIR 1: SHOC2
NOONAN SYNDROME-LIKE DISORDER WITH LOOSE ANAGEN HAIR 2: PPP1CB
NOONAN SYNDROME-LIKE DISORDER WITH OR WITHOUT JUVENILE MYELOMONOCYTIC LEUKEMIA: CBL
NORTH AMERICAN INDIAN CHILDHOOD CIRRHOSIS: UTP4
NOVELTY SEEKING PERSONALITY TRAIT: DRD4
NUDT15 deficiency: NUDT15
NUT midline carcinoma: BRD4, NUTM1
NYSTAGMUS 6, CONGENITAL, X-LINKED: GPR143
Nadh-Cytochrome B5 Reductase Deficiency, Type I: CYB5R3
Nadh-Cytochrome B5 Reductase Deficiency, Type Ii: CYB5R3
Naegeli syndrome: KRT14
Nager syndrome: SF3B4
Nail Diseases: LAMA3, TINF2
Nail and tooth abnormalities, marginal palmoplantar keratoderma, oral hyperpigmentation syndrome: GRHL2
Nail-Patella Syndrome: LMX1B
Najjar syndrome: LMNA
Nakajo syndrome: PSMB8, PSMB9
Nakamura Osame syndrome: SPG11
Namaqualand hip dysplasia: COL2A1
Nance-Horan syndrome: NHS
Narcolepsy 1: HCRT
Narcosis: TRH
Nasal Polyps: ALOX15, KITLG
Nasal Type Extranodal NK/T-Cell Lymphoma: JAK3, STAT5B, CFLAR
